Organism: Rattus norvegicus
Source: miEAA, GO Annotations mature

microRNAs (1):
rno-miR-199a-3p

microRNA set: re-entry into mitotic cell cycle (GO:0000320)
